Organism: Mus musculus
Source: miEAA, GO Annotations indirect mature

microRNAs (29):
mmu-miR-122-5p, mmu-miR-129-1-3p, mmu-miR-129-2-3p, mmu-miR-129-5p, mmu-miR-149-5p, mmu-miR-186-5p, mmu-miR-1892, mmu-miR-1896, mmu-miR-190a-5p, mmu-miR-203-3p, mmu-miR-24-3p, mmu-miR-26a-5p, mmu-miR-3064-5p, mmu-miR-3065-5p, mmu-miR-3083-5p, mmu-miR-3085-3p, mmu-miR-3098-3p, mmu-miR-30e-5p, mmu-miR-335-3p, mmu-miR-3473b, mmu-miR-378a-3p, mmu-miR-425-5p, mmu-miR-5120, mmu-miR-541-5p, mmu-miR-590-3p,
mmu-miR-683, mmu-miR-712-5p, mmu-miR-7b-5p, mmu-miR-9-5p

microRNA set: P-type sodium:potassium-exchanging transporter activity (GO:0005391)
